Disease: Neurolymphomatosis
Species: Homo sapiens
Database: DisGeNET, all sources
UMLS: C4553088
Class: Neoplastic Process

Score below 0.1, mostly text-mined (6):
SMUG1, IL2RA, ISG20, MTX1, NCAM1, RTEL1
